PD233611
Homo sapiens, Probes & Drugs

Targets (4):
- KMT2A (lysine methyltransferase 2A): biochemical pActivity 5.85
- ALDH1A1 (aldehyde dehydrogenase 1 family member A1): biochemical pActivity 4.4
- HSD17B10 (hydroxysteroid 17-beta dehydrogenase 10): biochemical pActivity 4.5
- HPGD (15-hydroxyprostaglandin dehydrogenase): biochemical pActivity 4.6
